GO term: tyrosine-tRNA ligase activity
Species: Danio rerio
Database: Gene Ontology annotations
Description: Catalysis of the reaction: L-tyrosine + ATP + tRNA(Tyr) = L-tyrosyl-tRNA(Tyr) + AMP + diphosphate + 2 H+.
Identifier: GO:0004831
Synonyms: tyrosyl-tRNA synthetase activity
Parent terms: is a aminoacyl-tRNA ligase activity
Aspect: molecular function
Evidence codes: IBA biological aspect of ancestor; IEA electronic annotation; ISS sequence or structural similarity

Genes annotated directly (2):
- yars1 (tyrosyl-tRNA synthetase 1): enables, IEA; ISS; IBA
- yars2 (tyrosyl-tRNA synthetase 2, mitochondrial): enables, IEA; IBA
